Disease: Cornelia de Lange syndrome 5
Species: Mus musculus
Database: Rat Genome Database disease ontology annotations
Description: A Cornelia de Lange syndrome that has material basis in by mutation in the HDAC8 gene on chromosome Xq13.
Identifier: DOID:0080509
Synonyms: CDLS5; HDAC8-RELATED CONDITION
Parent terms: is a X-linked dominant disease; is a Cornelia de Lange syndrome
Evidence codes: IAGP association of genotype and phenotype; ISO sequence orthology

Genes annotated directly (1):
- Hdac8 (histone deacetylase 8): IAGP from MouseDO; ISO from OMIM; ISO from ClinVar PMID:16199547; 2 more
